# positive regulation of ossification

Organism: Danio rerio
Source: Gene Ontology annotations
Aspect: biological process
Evidence codes: IMP mutant phenotype

Any process that activates or increases the frequency, rate or extent of ossification, the formation of bone or of a bony substance or the conversion of fibrous tissue or of cartilage into bone or a bony substance.

Genes annotated directly (1):
- ptch2 (patched 2): involved in, IMP PMID:21126582

Further genes annotated to more specific terms (2):
- atraid (all-trans retinoic acid induced differentiation factor)
- clec11a (C-type lectin domain containing 11A)

Identifier: GO:0045778
Synonyms: positive regulation of bone biosynthesis; positive regulation of bone formation; up regulation of ossification; up-regulation of ossification; upregulation of ossification
Parent terms: is a regulation of ossification; is a positive regulation of multicellular organismal process
Regulates: positively regulates ossification
Child terms with annotated genes: positive regulation of bone mineralization (2)
